Cancer stemness kinase (CSK)
Therapeutic Target Database, clinical trial target



Drugs by highest clinical status
Phase 2: BBI503 (inhibitor)
